Organism: Homo sapiens
Source: Harmonizome dataset DisGeNET Gene-Phenotype Associations
Set type: phenotype
Association: gene-phenotype associations curated from genetic association studies
Measurement: genetic association by data aggregation from genome-wide association and other genetic association studies

Genes (83):
ACHE, ADAMTS2, APOE, ARHGAP26, BCHE, BDNF, BPIFA2, C9orf72, CCDC68, CD68, CHI3L1, CHRNA5, CNR1, COMT, CRX, CSPG5, CYP2D6, DAOA, DBH, DRD1, DRD2, DRD3, DTNBP1, FGF9, FKBP5,
GSTM1, GYPC, HAL, HLA-A, HLA-DQB1, HLA-DRB1, HOMER1, HTR1A, HTR2A, HTR2C, HTR6, IL17A, IL6, KRT7, LRP2, MAOA, MAPT, MCF2L, MCHR2, MGAT1, MSMB, MTHFR, NR4A2, NRG1, NRG3,
OLIG2, OXTR, PDP1, PINK1, POMC, PRL, PSEN1, PSEN2, PSPH, PSPN, PVALB, RBM45, REG1A, RENBP, RIDA, RPGR, S100B, SCLY, SELENBP1, SIRT1, SLC6A3, SLC6A4, SLC6A9, SMC2, SMUG1,
SNX7, SPDEF, STXBP3, TAL1, TCF4, TSPAN18, TYROBP, WAS

Gene set: Psychotic Symptom
Link: https://www.disgenet.org/browser/0/1/0/C0871189
